Adult Langerhans Cell Histiocytosis
Homo sapiens, Harmonizome dataset DisGeNET Gene-Disease Associations

Link: https://www.disgenet.org/browser/0/1/0/C3900100
Set type: disease
Association: gene-disease associations curated from genetic association studies
Measurement: genetic association by data aggregation from genome-wide association and other genetic association studies

Genes (40):
PLEKHA6, IFNGR1, GNA11, IL1B, U2AF1, EPHB2, SPP1, S100B, MAP3K1, HLA-DRB1, KIR2DL4, MAPK1, HLA-A, MAP2K1, POSTN, CCND1, CD1A, JAK2, AR, ARAF, BRAF, LIF, TNF, PDGFRA, NOTCH1,
CCL22, S100A1, SMUG1, FOXP3, NTRK3, TNFRSF11B, IFNG, CD83, KIT, CSF2, IL1A, MME, GNAQ, IL17A, BCL2
